Organism: Homo sapiens
Source: ChEA3, Enrichr query co-occurrence library
Content: the 300 genes that most often appear with the factor in gene lists submitted for enrichment analysis

Co-occurring genes (293):
SLC6A2, NR2F2, BARHL2, AURKB, ONECUT1, LHFPL3, INSM1, PTP4A3, ESRRG, CELSR1, DLX1, SOX1, GSX2, LGALSL, DLX2, SOX9, ALX4, SALL1, PITX2, UNCX, NR2E1, GSX1, DBX1, PAX2, LHX5,
EN1, NEUROG2, NRN1, PAX7, GBX2, KLF4, BARX1, GATA4, NPPC, LPAR1, SKOR1, GDNF, SIX2, PLPPR3, GATA3, ASCL1, SIM2, PAX3, LHX8, FEZF2, SIX3, NR5A1, DMRT3, SOX14, IRX4,
PITX1, TWIST2, LHX2, FOXG1, GFRA1, LHX9, PTF1A, TINAGL1, ANK1, LMX1A, LMX1B, CYP26B1, SALL3, SIM1, EBF3, ESR1, VAX1, EN2, PAX6, CACNA1A, DLX5, FOXC1, EOMES, NXPH1, DLEC1,
FOXQ1, HMX1, MRTFA, MYOD1, ISL1, DMRT1, CYP26A1, ERBB4, HAND1, LHX1, SP9, GDF6, FZD9, IRX3, RFX4, GRID1, POU4F1, FEZF1, POU4F2, TBX18, ZIC1, EGR3, OLIG2, PAX1, FGFR3,
BHLHE40, KCNMA1, OLIG1, VSX2, ADCYAP1, MSX2, PRRX1, PROX1, PXDN, NTF3, EBF2, ONECUT2, MECOM, CASZ1, BARX2, ZBTB16, SP8, CHD6, TRPM2, MOCOS, FGFR2, ROBO3, EGFR, BDNF, EPHB1,
OSER1, GAD1, DLGAP2, TBX4, TBX3, EVX1, SOX11, NEUROG1, PCDH8, TFAP2C, FOXA2, LOXL2, FOXE1, BCL11A, EBF1, TLX3, CARTPT, CRYBA2, MAFB, PRDM16, MEIS1, OTP, WNT10A, LHX3, PRDM12,
OLIG3, PAX9, KLRG1, TBX1, EMX2, CDH19, PENK, EGR4, NELL1, NEUROG3, EFNA5, HHAT, LHX4, PRDM13, TAFA4, NTN1, SIX6, SMOC2, TLX1, LRIG1, GSE1, FOXD3, TBX5, UBA2, OSR2,
EPHB3, NRXN1, CXCR4, BMP7, VSIG2, CBLN1, NTM, KIRREL3, PITRM1, HS3ST3B1, TAFA5, GATD3, DCC, GFI1, FEV, BHLHE23, DMRTA2, RUNX3, HOPX, PCDHGA5, IRX5, CA4, TBXT, LHX6, NFIA,
TAL1, DPP6, CUX2, SOX8, LGR6, RSPO1, PHOX2B, TAC1, GATA2, ALX1, ASIC2, PIK3R1, TFAP2A, NCOA3, TBX15, FOXB1, WNT3A, GTPBP4, DLK1, IRX1, WNT1, LBX1, C1QL2, AJAP1, POU3F2,
MNX1, CDH11, FLI1, OTX2, CACNA1E, CDK5R2, LEF1, GALNTL6, EMX1, HAND2, BSX, ISL2, OTX1, ADAMTS5, POU4F3, SYT6, CADPS2, MLF2, ZIC3, ONECUT3, MYCN, NPRL3, COL2A1, CELF4, PRKRA,
ADRA2A, TRIL, DHX15, NR5A2, FRZB, SHISA3, S100G, CCND2, ZIC4, HMGA2, NTRK2, GAD2, SDK1, TMEM132D, NEUROD2, BCL11B, SCRT1, EPAS1, BMP2, RELN, NFIX, VWC2, SEZ6, ATF3, MSX1,
FOXP2, SOX6, HS3ST2, ZFHX3, COMP, MAF, ALDH1A3, POU3F1, CAMK2N1, FLT1, NPTX2, PRMT8, EGR2, HOXC13, BARHL1, CBFA2T3, SATB2, HLX

Transcription factor: HELT (helt bHLH transcription factor)
